microRNA set: protein tyrosine/serine/threonine phosphatase activity (GO:0008138)
Species: Mus musculus
Database: miEAA, GO Annotations indirect mature

microRNAs (40):
- mmu-let-7b-5p
- mmu-miR-101a-3p
- mmu-miR-10a-5p
- mmu-miR-10b-5p
- mmu-miR-124-3p
- mmu-miR-136-5p
- mmu-miR-139-5p
- mmu-miR-145a-5p
- mmu-miR-181a-5p
- mmu-miR-1903
- mmu-miR-1983
- mmu-miR-199a-5p
- mmu-miR-224-5p
- mmu-miR-290a-5p
- mmu-miR-292a-5p
- mmu-miR-297a-5p
- mmu-miR-3059-5p
- mmu-miR-3082-5p
- mmu-miR-3108-5p
- mmu-miR-324-3p
- mmu-miR-329-3p
- mmu-miR-335-3p
- mmu-miR-339-5p
- mmu-miR-362-3p
- mmu-miR-362-5p
- mmu-miR-412-3p
- mmu-miR-466f-3p
- mmu-miR-466i-3p
- mmu-miR-466m-3p
- mmu-miR-466o-3p
- mmu-miR-509-5p
- mmu-miR-5101
- mmu-miR-5135
- mmu-miR-541-5p
- mmu-miR-665-3p
- mmu-miR-706
- mmu-miR-743a-3p
- mmu-miR-743b-3p
- mmu-miR-7b-5p
- mmu-miR-9-5p
